microRNA set: RTCA
Species: Homo sapiens
Database: miEAA, NPInter mature

microRNAs (12):
hsa-miR-15b-5p hsa-miR-424-5p hsa-miR-615-3p hsa-miR-146a-3p hsa-miR-7153-5p hsa-miR-497-3p hsa-miR-1197 hsa-miR-16-1-3p hsa-miR-103a-2-5p hsa-miR-146b-5p hsa-miR-195-3p hsa-miR-503-3p
